releasing
Homo sapiens, Harmonizome dataset GeneRIF Biological Term Annotations

Set type: biological term
Association: gene-biological term associations from literature-supported statements describing functions of genes
Measurement: association by literature curation

Genes (140):
ADM BCL2L11 IFT57 CASP2 TNFRSF8 MARCHF5 YWHAE CAMK4 PTRH2 SELE PDCD4 SMAD7 UCN PRL MCL1 TANK TLR3 NUMB F2R PTGS2 NGF MYC LEP AXL PDIA3
KISS1 AMBRA1 HSPA5 TP63 IL17A GRP KL TNF NTRK1 EGF EGR2 H3C14 KLK4 PTK2 F2RL1 HTRA2 AIFM1 IL2RA H4C16 SERPINE1 TPCN1 TGFB2 CASR ITCH CDK1
HMOX1 CRHR1 SKP2 LRP6 GRPR INSR NOS2 GNRH2 HPSE TP53 MTOR CYP19A1 ANG CASP3 PABPN1 TWIST2 TRH SLC2A4 IGF1 MET VCAM1 CRHR2 NGFR EP300 CCL2
IL4 BCL2L1 VEGFA RNASE7 NR1D2 TGFB1 CX3CL1 CTNNB1 GNRH1 NR3C1 WRN JUN SFPQ CLU MAF BAK1 PTBP2 TACR1 IFNG CHEK2 GH1 CYP2E1 MSN EDN1 ADAM10
TRAF2 PMEL CD47 GHRL NOD2 ACE CCNB1 GHRH NCKIPSD WIF1 GPNMB BBC3 RASGRP1 GAPDH ATP7B CRHBP IL10 NFU1 COPS5 BACE2 DYSF GPX7 TACR3 FGF2 PADI4
MMP9 SCNN1D MALAT1 MIR34C BAD ZNF420 BCL2 SENP1 ERBB2 IL6 NR2F2 HAMP NRAS PLG CRH
